# Anthropometry

Organism: Homo sapiens
Source: Enrichr library PhenGenI Association 2021
Set type: genes mapped to variants associated with a trait
Resource: https://www.ncbi.nlm.nih.gov/gap/phegeni

Genes (188):
MGMT, NIPBL, MAPRE1P2, LINC00290, GRIA1, FGFR2, CA8, YWHAQP1, LOC90768, OR10V7P, LRBA, DAAM2, FAM169BP, RPL5P18, RPL21P36, NECTIN2, PRIM2, HSPA12A, NKAIN2, TPBG, ETS1, ELAVL2, MYOM3, NKX2-6, CRACD,
STC1, FGF4, MICAL2, MIR4417, CIBAR1-DT, DLEU1, MIR4472-1, YBX1P1, RBM43P1, EEF1A1P35, TSEN2, KMT2E, MRPL27, HS3ST4, GRID2, TLE1, FGF19, LOC646626, TBC1D23, C1orf21, LINC02906, RNA5SP349, MSGN1, CPM, LINC01512,
NELFCD, ATP8B1, MTND2P7, INTU, LINC00571, RBM48P1, SLC14A2-AS1, SLC20A2, CRISPLD1, HNF1B, LAMA4, CDCA7, ATXN1, WDFY4, OR8A3P, VEGFA, MARK2P13, LINC01163, DROSHA, FTH1P13, TBC1D22A-AS1, UBE3D, IFI27L1, LOC100507616, RPL8P4,
RAPGEF1, KRT18P54, IL22RA2, TACC1, SGCD, ESR1, GATA2, HSPE1P16, CCDC122, EIF4A1P3, MIR4706, MIR5000, MIR625, GRM7, IMMP2L, ERC1, BNIP3, CSNK1A1, RPL3P8, TMEM225B, PPP1R14BP4, SNRPCP19, KIRREL3, ADAMTS9-AS2, MGC34796,
OR7E94P, SEZ6L2, DNAJB8-AS1, LRRTM1, DACT2, OR8B10P, MBOAT1, LINC00898, GAPDHP57, RPL5P7, C16orf82, PCDH7, SFMBT2, LRRC1, ZC3H11B, CYCSP29, CNDP2, LINC00635, KCNS3, DIPK1C, LINC01004, RPS2P11, GIMAP7, RPL21P7, CYCSP39,
RIMKLBP2, EDEM3, IGF1R, PDE8A, SRPK2, NYAP2, TENM4, AJAP1, PPARG, MIR145, RNA5SP287, LEPR, NCOA4P1, NFIA, MTND4P25, PTGR3, SLC1A3, C5orf67, CPSF6, PPM1H, GNAS, TRPC4, CASC9, PCAT4, ZFAT,
BCL10, SLC14A2, DKK3, HSPD1P9, RPL17P23, LINC01153, EME1, RAB23, KMT2E-AS1, CYCS, MIR5702, MIR3201, SOX2-OT, MIR1302-7, NLGN1, KIRREL3-AS3, CDH6, IZUMO3, UFM1, JAKMIP3, FRMD4B, EIF3IP1, LINC01101, BCAM, COBLL1,
LOC101927460, PACRG, GLI2, MRPL50P1, DLGAP1, TAFA2, ELAVL4, MLIP-IT1, E2F3, LMCD1-AS1, RNF5P1, ZNF407, SMOC2
